Compound: CHEMBL1682554
Species: Homo sapiens
Database: DSigDB
Evidence: kinase inhibitor profiling, Roche panel

Targets (2):
- CDC7 (cell division cycle 7): Ki 10.0 nM
- CLK4 (CDC like kinase 4): Ki 3.98107 nM
